Organism: Homo sapiens
Source: Enrichr library HuBMAP ASCTplusB augmented 2022
Set type: marker genes of a cell type
Resource: https://hubmapconsortium.github.io/ccf-asct-reporter/

Genes (107):
ADGRG2, AQP9, ARHGDIB, ATF7IP2, B2M, BST2, C1orf162, C1QA, C1QB, C1QC, CCDC69, CCL18, CCL19, CD14, CD163, CD207, CD52, CD53, CEACAM6, CLC, CLEC10A, CLEC4F, CLEC5A, CLEC7A, CLEC9A,
CLIC2, CMKLR1, COL25A1, CRISP3, CSF1R, CSTA, CTSS, CXCL9, CXCR1, DEFA3, DHRS12, EVI2B, FCGR3A, FCGR3B, FCN1, FPR1, HBA1, HBA2, HK3, ICAM2, ICAM3, IDO1, IFI6, IL12RB1, IL1R2,
IL27RA, IRAG2, ISG20, KRT17, LAX1, LCN2, LGALS2, LSP1, LTF, LYZ, MARCO, MEGF10, MEI1, MYD88, NCCRP1, NFAM1, OAS2, P2RY8, PARP15, PHF11, PKP1, PSMB10, PSMB11, PSMB9, PTPRCAP,
RAB7B, RCSD1, REL, RIPK3, RNASE1, RNASE2, RNF144B, S100A12, S100A4, S100A6, S100A8, S100A9, S1PR4, SERPINA1, SERPINB5, SIGLEC1, SIRPB2, SLC46A3, SLCO2B1, SLIT3, SPINT2, SYNPO2, TAGAP, TCN1, TIPE1,
TMC6, TMEM176B, TNFRSF14, TNFSF10, TPSAB1, UBD, VCAN

Set: monocyte - Thoracic Thymus
